# utilization of sulfur source: decreased (Glu-Met)

Organism: Saccharomyces cerevisiae S288C
Source: Saccharomyces Genome Database phenotype annotations

Genes whose perturbation gives this phenotype (1):
- PTR2 (Ptr2p): null, classical genetics, defective in utilizing Glu-met as a sulfur source in a MET17 null background that exhibits growth on PMID:40288644

Parent terms: is a utilization of sulfur source: decreased
